MP:0011110 preweaning lethality, incomplete penetrance
Mus musculus, Enrichr library MGI Mammalian Phenotype 2017

Set type: genes associated with a phenotype

Genes (381):
Opa3, Snai2, Clec1b, Ncoa3, Gbgt1, Poldip2, Sort1, Rhobtb3, Aprt, Itm2c, Slc2a8, Ntrk2, Thbd, Rpl29, Relb, Kcnq2, Ift80, Itga8, F2, Elavl3, C16ORF89, Barx2, Cdc34, Lypd6, Dnajc21,
Mapk1, Lman1, Krt5, Epb41, C2ORF82, Crebbp, Ggnbp2, Ptpn6, Oat, Sostdc1, Actb, Srrm4, Fcer1g, Tox3, Dnal4, Nfat5, Gja1, Baiap2, Nfkb1, Chd2, Cdk2, Unc13b, Krt2, Atp7a, Nme7,
Nacc1, Xist, Lsm14a, C12ORF57, Uhrf2, Gnb5, Arhgef1, Satb2, Ophn1, Exoc6, Lmx1a, Skida1, Csf3r, Kiss1r, Tsix, Cacna1b, Rnf10, Dnaja1, Smad7, Twist2, Cavin1, Pacsin2, Tgif1, Gabra1, Arpc5l,
Lrp4, Flrt3, Dnah5, Mlh1, Hhex, Wwtr1, Ptp4a3, Erp44, Atg4b, Zhx3, Cacna1a, Ldha, Bcat2, Ubr2, Glg1, Kcnn2, Zic3, Lima1, ZNF266, Ube2o, Pax7, F7, Xylt1, Flna, Zmiz1,
Elovl6, Ifi204, Arhgef18, Ahnak, Rsph9, Gpc2, Slc20a2, S100a14, Adcyap1r1, Alx3, Hsf1, Agl, Ptms, Atp5mc2, Fscn1, Cnot6, Nedd4l, SERPINA1, Ino80, Fbxw8, Ccnb2, Myo5a, Abcb11, Syt1, Ank1,
Loricrin, Cxcl14, Cbx5, C20ORF144, Cyp2u1, Mtor, Cntn1, Spta1, Traf6, Ovol1, Slirp, Adamts9, Acvr2b, Fbxl12, Tnfrsf9, Nr1d2, Nsd3, Vangl2, Zscan10, Flnb, Frrs1, Lrat, Lpar4, Cnr1, Hipk2,
Socs1, Erbb3, Pawr, Hace1, Zranb1, Ube3b, Aspa, Rock1, Peli1, Cdk4, Phf24, Rab40c, Acvr2a, Snph, Smurf2, Cttn, Ss18, Pcsk1, Gdnf, Kntc1, Mboat7, Prkab2, Cdan1, Lypd3, Emb,
Atp2b1, Otx2, Igf2r, Dclk1, Ptgs2, Ctdsp2, Foxb1, Padi2, Kat14, Pdpn, Rasa3, Frrs1l, Klhl21, Capn7, Atp8b2, Lhx8, Fbxl16, Zfp60, Rdx, Fzd4, Sik1, Ltbp3, Sbno2, Tcf4, Wdr3,
Slc38a2, Clpp, Sox18, Rhbdl3, M6pr, Szt2, Smc6, Ca4, Krt19, Lrrk1, Slc24a4, Cap2, Chd7, Satb1, Ewsr1, Rfx7, S100a6, Agpat1, Ngfr, Acsl4, Apbb2, Npc1, Dnajb12, Thra, Phox2b,
Adcy9, App, Rundc1, Cpt2, Fto, Slc9a1, Agps, Gapdh, Caskin1, Map3k1, Prkg1, Alpk3, Dmd, Ctnnb1, Mecp2, Usp3, Dll1, Rhbdl1, Ampd1, Akap10, Zswim5, Fbp2, Hba, Ube2b, Chtf18,
Setbp1, Nr1d1, Pfdn6, Gtpbp2, Adcyap1, Degs1, Col1a1, Agap1, Atf6b, Unc5c, Lhx6, Smarcd2, Ppp6r2, Dbn1, Klhl29, Dnajc16, Slc1a3, Ctsd, Rsad1, Ikzf2, Gng13, Smpd4, Jmjd1c, Chrnb2, Rrp8,
Rif1, Gpsm2, Egr1, Ivns1abp, Sumo1, Arhgef15, Vsir, Ncs1, Gnb3, Snx22, Lfng, Bbs4, Cbl, Septin5, Sh3pxd2a, Aplnr, Nobox, Smoc1, Cwc27, Trp53, Fmnl3, Ret, Etv6, Bicdl1, Ednrb,
Ecm1, Marcksl1, Fkbp5, Ptpn14, Ifnar1, Cdh5, Cert1, P4hb, Ccl22, Prkab1, Tbx3, Klf3, Aldob, Arl8b, Nrg1, Mcoln3, Tbx15, Chic2, T, Abi3bp, Becn2, Wrn, Rnf38, Slc6a2, Hsp90aa1,
Ctnnbip1, Aldh3b1, Rb1, Fzd3, Mfsd2a, Elf3, Dynlrb2, Parp1, Lsm1, TMBIM7P, Mdk, Flrt2, C2ORF80, Ccnt2, Septin3, Sema3f, Hr, Mybphl, Bbox1, Htr4, Tor1a, Smad6, Igf2bp1, Htr1b, Kdm2b,
Rala, Lrrk2, Bscl2, Bmi1, Srgap2, Zfp689, Evc2, Bach1, Gnao1, Dnmt3a, Arhgap33, Zfp346, Sirt1, Zbtb46, Vipr1, Bbs7, Actn4, Heg1, Frem1, Pde2a, Cant1, Rassf8, Spef1, Edar, Por,
Wtip, C5ORF30, ERVFRD-1, Hmga1, Rora, Jam3
